Organism: Rattus norvegicus
Source: Alliance of Genome Resources disease annotations
Evidence codes: IAGP association of genotype and phenotype; IEA electronic annotation; IMP mutant phenotype

Associated genes (1):
- F8 (coagulation factor VIII): implicated, IAGP PMID:20626616; IMP (F8<em1Mcwi>) PMID:31899798; IAGP (F8<m1Ycb>) PMID:20626616; 1 more | implicated via orthology, IEA based on F8 (Hsa)

Disease: autosomal hemophilia A
A hemophilia characterized by autosomal inheritance of a Factor VIII deficiency.
Identifier: DOID:0111823
Synonyms: autosomal factor VIII deficiency
Parent terms: is a autosomal genetic disease; is a hemophilia; is a factor VIII deficiency
